poly(a)+ mrna export from nucleus
Homo sapiens, Harmonizome dataset GO Biological Process Annotations

The directed movement of poly(A)+ mRNA out of the nucleus into the cytoplasm. (Gene Ontology, GO_0016973)

Link: http://amigo.geneontology.org/amigo/term/GO:0016973
Set type: biological process
Association: gene-biological process associations from curated gene annotations
Measurement: association by literature curation

Genes (10):
GLE1 HHEX NUP93 NXF1 NXF3 PABPN1 POLDIP3 THOC2 ZC3H11A ZC3H3
